positive regulation of macrophage chemotaxis (GO:0010759)
Mus musculus, miEAA, GO Annotations mature

microRNAs (1):
mmu-miR-155-5p
